Organism: Mus musculus
Source: Gene Ontology annotations
Aspect: biological process
Evidence codes: IMP mutant phenotype

Genes annotated directly (1):
- Galnt3 (polypeptide N-acetylgalactosaminyltransferase 3): acts upstream of or within, IMP PMID:25107907

Further genes annotated to more specific terms (63):
Wipi1, Wdr45, Per2, Tcf7l2, Pcdh12, Nhlrc1, Pgf, Rb1cc1, Lepr, Ppp1r3c, Gaa, Phkg1, Has3, Gyg1, Phkg2, Prkag2, Adrb1, Pfkm, Gabarapl1, Npc1, Gck, Ugp2, Atg2b, Acadm, Wipi2,
Phkb, Ppp1ca, Nr1d1, Pygb, Has2, Il6st, Pygm, G6pc1, Comt, Atg12, Agl, Pgm1, Gnmt, Stbd1, Atg3, Gys1, Atg2a, Gsk3b, Pgm2, Slc37a4, Pygl, Fut9, Phka2, Ppp1r3a, Mgam,
Gbe1, Wdr45b, Akt1, Ndst1, Gys2, Epm2a, Phka1, Stk40, Ext2, Ptges3, Ext1, Has1, Blvra

GO term: polysaccharide metabolic process
The chemical reactions and pathways involving a polysaccharide, a polymer of many (typically more than 10) monosaccharide residues linked glycosidically.
Identifier: GO:0005976
Synonyms: polysaccharide metabolism
Parent terms: is a carbohydrate metabolic process; is a macromolecule metabolic process
Child terms with annotated genes: polysaccharide biosynthetic process (24); polysaccharide catabolic process (26); glucan metabolic process (56)
